# congenital generalized lipodystrophy type 1

Organism: Drosophila melanogaster
Source: Alliance of Genome Resources disease annotations
Evidence codes: IEA electronic annotation

A congenital generalized lipodystrophy that has material basis in an autosomal recessive mutation of AGPAT2 on chromosome 9q34.3.

Associated genes (2):
- Agpat2 (1-Acylglycerol-3-phosphate O-acyltransferase 2): implicated via orthology, IEA based on AGPAT2 (Hsa), Agpat2 (Mmu)
- Agpat1 (1-Acylglycerol-3-phosphate O-acyltransferase 1): implicated via orthology, IEA based on AGPAT2 (Hsa), Agpat2 (Mmu)

Identifier: DOID:0111135
Synonyms: AGPAT2-related Brunzell syndrome; Berardinelli Seip congenital lipodystrophy type 1; BSCL1; CGL1
Parent terms: is a congenital generalized lipodystrophy
